# common cold;

Organism: Homo sapiens
Source: Harmonizome dataset GAD Gene-Disease Associations
Set type: disease
Association: gene-disease associations curated from genetic association studies
Measurement: genetic association by data aggregation from genome-wide association and other genetic association studies

An upper respiratory tract disease which involves inflammation of the mucous membranes of the nose, throat, eyes, and eustachian tubes with watery then purulent discharge. This is an acute contagious disease caused by rhinoviruses, human parainfluenza viruses, human respiratory syncytial virus, influenza viruses, adenoviruses, enteroviruses, or metapneumovirus. (Human Disease Ontology, DOID_10459)

Genes (4):
IFNG TNF IL10 IL6
